# PMC7334247-12031 2020 1490 MOESM2 ESM.xls-THAP1 S21T Vs wt-Gene Symbol THAP1

Organism: Homo sapiens
Source: Enrichr library Rummagene transcription factors
Set type: gene sets mined from supplementary tables of open-access papers
Resource: https://rummagene.com/

Genes (264):
AARD, ABCA5, ADAMTS9, AGA, AGPAT3, AHRR, AK5, AKAP12, ALG3, ANXA4, ARHGEF3, ASTE1, ATP1B3, ATR, BCL11A, BEX1, BEX2, BMERB1, BOK, CA12, CABYR, CACNA2D4, CADM2, CARD6, CASP6,
CAST, CCDC152, CCDC92, CCL2, CCL20, CD200, CD302, CD33, CD9, CDC42, CDK20, CDKN1A, CDKN2A, CHST11, CLN8, CMBL, CNTNAP2, COCH, COL1A1, COL5A1, COTL1, CPE, CPEB1, CPED1, CPM,
CRACD, CRISPLD1, CTSC, CYP1B1, CYP2U1, CYTL1, DNAJB11, DOK5, DPP4, DRAM1, DVL3, DZIP1, EIF4A2, EML6, ERICH1, FAM107B, FAM13A, FAM13C, FAS, FBXO45, FKBP9, FLT1, FOXRED2, FST, FYN,
GAL3ST4, GAR1, GFPT2, GMDS, GNG4, GPC3, GPR160, GPX7, GSTM3, H2BC13, HACD2, HADH, HAPLN1, HECW2, HEG1, HERC6, HHEX, HPS1, HSD17B1, ICAM1, IER3, IFI30, IGSF3, IRAK2, IRF1,
ISG20, ITGA4, ITGA7, ITGA8, JADE1, KBTBD2, KCNE4, KCNH3, KHDRBS3, KIF26A, KLF9, KPNA1, LAMC2, LGI1, LINGO2, LMLN, LOXL1, LPAR1, LRIG1, LRRC7, LSG1, MALL, MAP3K7CL, MAP6D1, MATCAP2,
MBP, MCPH1, MCUB, MEST, METTL27, MEX3A, MFSD1, MICA, MICB, MIX23, MNDA, MR1, MTURN, MYO1E, MYO5A, NAA50, NAGS, NALF1, NAP1L5, NAT1, NAT2, NAV1, NCAM1, NEGR1, NFKBIA,
NIBAN1, NMNAT2, NMU, NPDC1, NRIP3, NSD3, NSUN5, NSUN5P2, NT5C3A, NUDT16, NUTF2, OSTC, PAPSS1, PARP12, PCBP3, PCDH10, PCDHB2, PCYT1A, PDE1A, PDIA2, PGM1, PHGDH, PIP, PITPNC1, PLA2G12A,
PLAT, PLCB1, PLD1, PLXND1, POC1B, POFUT2, POPDC2, PPIC, PPP2R3A, PRAG1, PRKG1, PSMB9, PSTPIP2, PTN, PYHIN1, RAB27B, RAB32, RABGAP1L, RAMP1, RANBP6, RBM25, RELB, REPS2, RHEBL1, RIPOR3,
RNASEL, RNF144B, RNF213, RPL34, RPL35A, RPN1, RRAD, SDCBP, SEC24B, SEC61A1, SEMA3C, SERPINB2, SERPINB7, SHROOM3, SIGLEC6, SLC19A1, SLC22A4, SLC2A10, SLC48A1, SMCO4, SNCA, SNX10, SNX4, SOD2, SPIN4,
STAP2, STARD10, STC1, STK33, STMN3, STRBP, STX11, STXBP1, SUGCT, SYT9, TAGLN, TAP1, TAP2, TFDP2, TGFBR3, THY1, TIGD2, TLR2, TMEM108, TMEM167A, TMEM229A, TNFRSF19, TNIK, TNIP1, TRIM2,
TRIM24, TRMT10C, TSPYL5, TTC39C, UBE2G2, UBL3, UBXN8, USF3, WDR5B, YAE1, YBEY, ZDHHC14, ZFAND5, ZNF608

Study: PMC7334247
